principal mammillary tract
Mus musculus, Alliance of Genome Resources curated wild-type expression

Identifier: EMAPA:38255
Parent terms: is a nerve fiber tract
Aspect: anatomical structure

Genes expressed here (1):
- Cntn5 (contactin 5): (TS28, immunohistochemistry) PMID:28346043
